# PD228156

Organism: Homo sapiens
Source: Probes & Drugs

Targets (7):
- FFP: biochemical pActivity 4.35
- KDM4E (lysine demethylase 4E): biochemical pActivity 4.6
- KMT2A (lysine methyltransferase 2A): biochemical pActivity 4.45
- MAPT (microtubule associated protein tau): biochemical pActivity 5.45
- PKM (pyruvate kinase M1/2): biochemical pActivity 4.7
- TDP1 (tyrosyl-DNA phosphodiesterase 1): biochemical pActivity 4.3
- TGR: biochemical pActivity 6.3
